exocrine pancreas development
Danio rerio, Gene Ontology annotations

The process whose specific outcome is the progression of the exocrine pancreas over time, from its formation to the mature structure. The exocrine pancreas produces and store zymogens of digestive enzymes, such as chymotrypsinogen and trypsinogen in the acinar cells.

Identifier: GO:0031017
Parent terms: is a gland development; part of pancreas development; part of exocrine system development; part of digestive system development
Aspect: biological process
Evidence codes: IEA electronic annotation; IGI genetic interaction; IMP mutant phenotype; ISS sequence or structural similarity

Genes annotated directly (36):
- apc (APC regulator of WNT signaling pathway): acts upstream of or within, IMP PMID:15358764; IMP PMID:19374549
- ddx46 (DEAD-box helicase 46): acts upstream of or within, IMP PMID:22442707
- dhps (deoxyhypusine synthase): acts upstream of or within, IMP PMID:26299433; IMP PMID:39832654
- dnmt1 (DNA methyltransferase 1): acts upstream of or within, IMP PMID:16980612; IMP PMID:19631206; IMP PMID:19946145
- dnmt3bb.2 (DNA methyltransferase 3 beta, tandem duplicate b.2): acts upstream of or within, IMP PMID:19946145
- eed (embryonic ectoderm development): acts upstream of or within, IMP PMID:34831364
- hdac1 (histone deacetylase 1): acts upstream of or within, IMP PMID:18367159; IMP PMID:18687323; IMP PMID:21301206
- hhex (hematopoietically expressed homeobox): acts upstream of or within, IMP PMID:26963759
- hoxc8a (homeobox C8a): acts upstream of or within, IGI with rdh1 PMID:15358764
- isl1a (ISL LIM homeobox 1a): acts upstream of or within, IMP PMID:17942484; IGI with ZFIN:ZDB-GENO-090527-7, ZFIN:ZDB-MRPHLNO-130122-2, ZFIN:ZDB-MRPHLNO-130805-1 PMID:23518338 | involved in, IEA
- isl2a (ISL LIM homeobox 2a): acts upstream of or within, IGI with ZFIN:ZDB-GENO-090527-7, ZFIN:ZDB-MRPHLNO-130122-2, ZFIN:ZDB-MRPHLNO-130805-1 PMID:23518338 | involved in, IEA
- isl2b (ISL LIM homeobox 2b): acts upstream of or within, IGI with ZFIN:ZDB-GENO-090527-7, ZFIN:ZDB-MRPHLNO-130122-2, ZFIN:ZDB-MRPHLNO-130805-1 PMID:23518338 | involved in, IEA
- jag1b (jagged canonical Notch ligand 1b): acts upstream of or within, IGI with ZFIN:ZDB-GENO-180614-3 PMID:28974684 | involved in, IEA
- jag2a (jagged canonical Notch ligand 2a): involved in, IEA
- lnx2a (ligand of numb-protein X 2a): acts upstream of or within, IGI with ZFIN:ZDB-GENO-160330-7, ZFIN:ZDB-MRPHLNO-160119-4 PMID:26392552; IMP PMID:26392552
- lnx2b (ligand of numb-protein X 2b): acts upstream of or within, IGI with ZFIN:ZDB-GENO-160330-7, ZFIN:ZDB-MRPHLNO-160119-4 PMID:26392552
- nol9 (nucleolar protein 9): acts upstream of or within, IMP PMID:26624285
- notch1a (notch receptor 1a): acts upstream of or within, IMP PMID:15280211 | involved in, IEA
- notch1b (notch receptor 1b): involved in, IEA
- notch2 (notch receptor 2): involved in, IEA
- nr5a2 (nuclear receptor subfamily 5, group A, member 2): acts upstream of or within, IMP PMID:27474396; IMP PMID:28642062
- nup54 (nucleoporin 54): acts upstream of or within, IMP PMID:25605329
- nup62l (nucleoporin 62 like): acts upstream of or within, IMP PMID:25605329
- pes1 (pescadillo ribosomal biogenesis factor 1): acts upstream of or within, IMP PMID:22872088
- polr3b (polymerase (RNA) III (DNA directed) polypeptide B): acts upstream of or within, IMP PMID:18044988
- ppdpfa (pancreatic progenitor cell differentiation and proliferation factor a): acts upstream of or within, IMP PMID:19067490
- ptf1a (pancreas associated transcription factor 1a): acts upstream of or within, IMP PMID:17223324 | involved in, ISS
- ptger4a (prostaglandin E receptor 4 (subtype EP4) a): acts upstream of or within, IGI with ZFIN:ZDB-MRPHLNO-060302-1, ZFIN:ZDB-MRPHLNO-060302-2, ZFIN:ZDB-MRPHLNO-060302-3, ZFIN:ZDB-MRPHLNO-060302-4 PMID:24530296; IMP PMID:24530296
- ptgs1 (prostaglandin-endoperoxide synthase 1): acts upstream of or within, IMP PMID:24530296
- sart3 (spliceosome associated factor 3, U4/U6 recycling protein): acts upstream of or within, IMP PMID:17416673
- sbds (SBDS ribosome maturation factor): acts upstream of or within, IMP PMID:18356737; IMP PMID:22872088
- smo (smoothened, frizzled class receptor): acts upstream of or within, IMP PMID:16490192 | involved in, IMP PMID:34087472
- srp54 (signal recognition particle 54): acts upstream of or within, IMP PMID:28972538
- suv39h1a (SUV39H1 histone lysine methyltransferase a): acts upstream of or within, IMP PMID:16980612
- utp25 (UTP25 small subunit processor component): acts upstream of or within, IMP PMID:16322560
- wrn (WRN RecQ like helicase): acts upstream of or within, IMP PMID:41732282
